Disease: mitochondrial complex III deficiency nuclear type 7
Species: Danio rerio
Database: Alliance of Genome Resources disease annotations
Description: A mitochondrial complex III deficiency that has material basis in homozygous mutation in the UQCC2 gene on chromosome 6p21.
Identifier: DOID:0080116
Synonyms: MC3DN7
Parent terms: is a mitochondrial complex III deficiency
Evidence codes: IEA electronic annotation

Associated genes (1):
- uqcc2 (ubiquinol-cytochrome c reductase complex assembly factor 2): implicated via orthology, IEA based on UQCC2 (Hsa)
